Organism: Homo sapiens
Source: Harmonizome dataset GO Biological Process Annotations 2015
Set type: biological process

Genes (127):
MT-CO3 SLC35A1 SLC11A2 SLC9A7 MT-CYB ATP6V1B1 SLC9C1 SLC2A10 ATP6V1C1 COX6C UQCRH SLC9A8 VPS9D1 SLC9A1 ATP5MC3 ATP5PD NOX1 DMAC2L COX5A ATP5F1A COX6B2 SLC35A4 UCP2 ATP6V1D MT-ATP6
ASIC5 NNT ATP6V0C ATP4B SLC33A1 ATP5F1C COX10 ATP5MC1 SLC4A11 MT-CO2 SLC9A5 ATP5F1B UCP3 HVCN1 COX6A2 ATP6V1G2 ATP6V1C2 ATP6V0A1 ATP6V1A MT-ATP8 SLC36A1 SLC9B1 ADHFE1 ATP5ME SLC33A2
ATP1A2 COX4I2 COX7C SLC36A3 ATP6V1B2 COX11 SLC23A2 ATP12A ATP6V0E1 SLC15A1 ATP5MC2 UCP1 MT-CO1 SLC9A9 ATP6V0E2 ATP5F1D COX15 ATP6V1E2 ATP5F1E SLC35A3 ATP6V1G3 SURF1 UQCR11 TCIRG1 ATP5PB
NOX5 ATP6V0A2 SLC17A5 ATP6V1H ATP5PF COX7B2 ATP6V0D1 ATP5MG ATP6AP1 ATP6V1F ATP4A UQCR10 COX7A2 COA6 COX7A2L SLC2A9 COX6B1 SLC36A2 COX8A ATP6V0A4 ATP5MF COX8C SLC9D1 SLC9B2 CYB5A
SLC35A2 SLC35A5 SLC9A3 STOML2 UQCRC1 UQCRFS1 ATP1A4 SLC9A4 ATP6V1G1 SLC9C2 COX5B ATP5MGL COX7A1 ATP6AP1L ATP6V0B ATP6V0D2 UQCRQ COXFA4 ATP5PO ATP6V1E1 SLC9A6 SLC9A2 COX6A1 COX7B SLC47A1
SLC15A2 COX4I1

Gene list: hydrogen transport
The directed movement of hydrogen (H2 or H+), into, out of or within a cell, or between cells, by means of some agent such as a transporter or pore. (Gene Ontology, GO_0006818)
Link: http://amigo.geneontology.org/amigo/term/GO:0006818
